tRNA (uridine) methyltransferase activity
Sus scrofa, Gene Ontology annotations

Catalysis of the transfer of a methyl group from a donor to a uracil residue in a tRNA molecule.

Identifier: GO:0016300
Synonyms: tRNA (uracil) methyltransferase activity
Parent terms: is a tRNA methyltransferase activity
Child terms with annotated genes: tRNA (uracil(54)-C5)-methyltransferase activity, S-adenosyl methionine-dependent (2); tRNA (5-carboxymethyluridine(34)-5-O)-methyltransferase activity (2); tRNA(Ser) (uridine(44)-2'-O-ribose)-methyltransferase activity (1)
Aspect: molecular function
Evidence codes: IBA biological aspect of ancestor; IEA electronic annotation

Genes annotated directly (2):
- ALKBH8 (alkB homolog 8, tRNA methyltransferase): enables, IEA
- TRMT44 (tRNA methyltransferase 44 homolog): enables, IBA; IEA

Further genes annotated to more specific terms (3):
- TRMT2A (tRNA methyltransferase 2 homolog A)
- TRMT2B (tRNA methyltransferase 2 homolog B)
- TRMT9B (tRNA methyltransferase 9B (putative))
